# regulation of bone mineralization

Organism: Homo sapiens
Source: Harmonizome dataset GO Biological Process Annotations 2015
Set type: biological process

Any process that modulates the frequency, rate or extent of bone mineralization. (Gene Ontology, GO_0030500)

Genes (65):
ACVR1, ACVR2A, ACVR2B, ADRB2, AHSG, ANKH, ASXL2, ATRAID, BCOR, BGLAP, BMP2, BMP2K, BMP4, BMP6, BMP7, BMPR1A, BMPR1B, BMPR2, CCL3, CCR1, CD276, CREB3L1, CYP27B1, DDR2, ECM1,
ENPP1, FAM20C, FBN2, FGF23, GATA1, GJA1, GPM6B, GREM1, HIF1A, IFITM5, KL, LTBP3, LTF, MATN1, MEF2C, MEPE, MGP, MIA3, NBR1, NELL1, NFE2, OSR1, OSR2, P2RX7, PHOSPHO1,
PKDCC, PTH, PTK2B, S1PR1, SMAD3, SOX9, SRGN, STATH, TFAP2A, TGFB1, TGFB3, TWIST1, TXLNG, WNT10B, WNT4

Link: http://amigo.geneontology.org/amigo/term/GO:0030500
